Organism: Homo sapiens
Source: Enrichr library DisGeNET
Set type: genes associated with a disease
Resource: https://www.disgenet.org

Genes (9):
- SEPTIN9
- BRAF (B-Raf proto-oncogene, serine/threonine kinase)
- CEACAM4 (CEA cell adhesion molecule 4)
- GNAS (GNAS complex locus)
- KRAS (KRas proto-oncogene, GTPase)
- MGMT (O-6-methylguanine-DNA methyltransferase)
- MLH1 (mutL homolog 1)
- TLR7 (toll like receptor 7)
- TP53 (tumor protein p53)

Set: Tubulovillous adenoma
